# regulation of transcription elongation by RNA polymerase II (GO:0034243)

Organism: Homo sapiens
Source: miEAA, GO Annotations indirect mature

microRNAs (287):
hsa-miR-6512-5p, hsa-miR-874-5p, hsa-miR-7853-5p, hsa-miR-7843-5p, hsa-miR-30a-5p, hsa-miR-377-3p, hsa-miR-6797-5p, hsa-miR-30b-5p, hsa-miR-4668-5p, hsa-miR-3144-5p, hsa-miR-548aw, hsa-miR-377-5p, hsa-miR-4452, hsa-miR-6879-5p, hsa-miR-181d-3p, hsa-miR-769-5p, hsa-miR-887-5p, hsa-miR-5089-5p, hsa-miR-324-5p, hsa-miR-3910, hsa-miR-4458, hsa-miR-3652, hsa-miR-4306, hsa-miR-3179, hsa-miR-1229-3p,
hsa-miR-3150a-3p, hsa-miR-6768-3p, hsa-miR-3613-3p, hsa-miR-4259, hsa-miR-6763-5p, hsa-miR-3620-3p, hsa-miR-412-3p, hsa-miR-6069, hsa-miR-877-5p, hsa-miR-6779-5p, hsa-miR-6832-3p, hsa-miR-370-3p, hsa-miR-650, hsa-miR-450b-3p, hsa-miR-4481, hsa-miR-183-3p, hsa-miR-4266, hsa-miR-1343-5p, hsa-miR-1972, hsa-miR-324-3p, hsa-miR-3175, hsa-miR-939-5p, hsa-miR-3529-3p, hsa-miR-1273h-5p, hsa-miR-603,
hsa-miR-6735-5p, hsa-miR-3941, hsa-miR-3689b-3p, hsa-miR-491-5p, hsa-miR-1203, hsa-miR-7154-3p, hsa-miR-615-3p, hsa-miR-6893-3p, hsa-miR-4728-5p, hsa-miR-373-5p, hsa-miR-30b-3p, hsa-miR-616-3p, hsa-miR-6785-5p, hsa-miR-28-3p, hsa-miR-340-5p, hsa-miR-877-3p, hsa-miR-4501, hsa-miR-6883-5p, hsa-miR-4492, hsa-miR-7151-3p, hsa-miR-4763-5p, hsa-miR-19b-3p, hsa-miR-4443, hsa-miR-485-3p, hsa-miR-6728-5p,
hsa-miR-92a-3p, hsa-miR-484, hsa-miR-548q, hsa-miR-371a-5p, hsa-miR-4317, hsa-miR-7106-5p, hsa-miR-455-3p, hsa-miR-4762-5p, hsa-miR-490-5p, hsa-miR-616-5p, hsa-miR-6880-5p, hsa-miR-5186, hsa-miR-589-3p, hsa-miR-5008-5p, hsa-miR-4425, hsa-miR-6847-5p, hsa-miR-4451, hsa-miR-665, hsa-miR-450a-1-3p, hsa-miR-155-5p, hsa-miR-4632-5p, hsa-miR-6077, hsa-miR-6851-5p, hsa-miR-4471, hsa-let-7f-5p,
hsa-miR-6840-3p, hsa-miR-4430, hsa-miR-1-3p, hsa-miR-4436b-3p, hsa-miR-362-3p, hsa-let-7i-5p, hsa-miR-520a-5p, hsa-miR-4779, hsa-miR-98-5p, hsa-miR-6134, hsa-miR-23b-3p, hsa-miR-222-3p, hsa-miR-8059, hsa-miR-548x-5p, hsa-miR-9500, hsa-miR-3616-3p, hsa-miR-7107-3p, hsa-miR-548ar-3p, hsa-miR-6813-5p, hsa-miR-548az-3p, hsa-miR-7153-3p, hsa-miR-214-3p, hsa-miR-3192-5p, hsa-miR-4330, hsa-miR-761,
hsa-let-7e-5p, hsa-miR-4756-3p, hsa-miR-935, hsa-miR-3118, hsa-miR-198, hsa-miR-548aj-5p, hsa-miR-371b-5p, hsa-miR-185-5p, hsa-miR-1261, hsa-miR-142-3p, hsa-miR-3135b, hsa-miR-1249-5p, hsa-miR-487a-3p, hsa-miR-1292-5p, hsa-miR-6828-5p, hsa-miR-6086, hsa-miR-320a-3p, hsa-miR-215-3p, hsa-miR-10b-5p, hsa-miR-6504-3p, hsa-miR-96-5p, hsa-miR-3619-5p, hsa-miR-101-3p, hsa-miR-6085, hsa-miR-92b-3p,
hsa-miR-3163, hsa-miR-769-3p, hsa-miR-4502, hsa-miR-1827, hsa-miR-423-3p, hsa-let-7d-5p, hsa-miR-193b-3p, hsa-miR-4487, hsa-miR-552-5p, hsa-let-7c-5p, hsa-miR-3689c, hsa-miR-4682, hsa-miR-26a-2-3p, hsa-miR-3123, hsa-let-7a-5p, hsa-miR-6792-5p, hsa-miR-34a-5p, hsa-miR-6799-5p, hsa-miR-6780a-5p, hsa-miR-5192, hsa-miR-4722-3p, hsa-miR-1468-3p, hsa-miR-192-5p, hsa-miR-765, hsa-miR-6758-5p,
hsa-miR-10a-5p, hsa-miR-20a-5p, hsa-miR-4484, hsa-miR-548a-3p, hsa-miR-6510-5p, hsa-miR-525-5p, hsa-miR-3689a-3p, hsa-miR-105-5p, hsa-miR-5582-3p, hsa-miR-302c-5p, hsa-miR-6516-5p, hsa-miR-548e-3p, hsa-miR-5001-5p, hsa-miR-141-5p, hsa-miR-5187-5p, hsa-miR-646, hsa-miR-6825-5p, hsa-miR-3660, hsa-miR-1909-3p, hsa-miR-548an, hsa-miR-544a, hsa-miR-4722-5p, hsa-miR-744-5p, hsa-miR-6720-3p, hsa-miR-5196-5p,
hsa-miR-4652-5p, hsa-miR-6856-5p, hsa-miR-132-3p, hsa-miR-6073, hsa-miR-3689d, hsa-miR-1226-3p, hsa-miR-6499-3p, hsa-miR-4438, hsa-miR-558, hsa-miR-3927-3p, hsa-miR-27b-3p, hsa-miR-372-5p, hsa-miR-1276, hsa-miR-3913-5p, hsa-miR-4526, hsa-miR-4489, hsa-miR-149-5p, hsa-miR-7-5p, hsa-miR-4698, hsa-miR-582-5p, hsa-let-7b-5p, hsa-miR-2467-3p, hsa-miR-197-3p, hsa-miR-125b-5p, hsa-miR-138-5p,
hsa-miR-26b-5p, hsa-miR-548g-5p, hsa-miR-215-5p, hsa-miR-4670-3p, hsa-miR-661, hsa-miR-149-3p, hsa-miR-4644, hsa-miR-3122, hsa-miR-4715-3p, hsa-miR-6753-3p, hsa-miR-95-5p, hsa-miR-6727-3p, hsa-miR-140-3p, hsa-miR-3919, hsa-miR-93-3p, hsa-miR-361-5p, hsa-miR-6873-5p, hsa-miR-6722-3p, hsa-miR-3160-3p, hsa-miR-185-3p, hsa-miR-4747-5p, hsa-miR-3922-5p, hsa-let-7g-5p, hsa-miR-134-5p, hsa-miR-6831-5p,
hsa-miR-4498, hsa-miR-548f-5p, hsa-miR-4500, hsa-miR-5004-5p, hsa-miR-539-3p, hsa-miR-4708-3p, hsa-miR-4762-3p, hsa-miR-4695-5p, hsa-miR-3612, hsa-miR-218-5p, hsa-miR-6731-3p, hsa-miR-6801-5p, hsa-miR-26a-1-3p, hsa-miR-6788-5p, hsa-miR-888-3p, hsa-miR-762, hsa-miR-4745-5p, hsa-miR-6810-5p, hsa-miR-128-3p, hsa-miR-1296-3p, hsa-miR-329-3p, hsa-miR-4303, hsa-miR-16-5p, hsa-miR-548f-3p, hsa-miR-4662a-5p,
hsa-miR-30c-1-3p, hsa-miR-8485, hsa-miR-1285-5p, hsa-miR-8070, hsa-miR-30c-2-3p, hsa-miR-19a-3p, hsa-miR-150-5p, hsa-miR-192-3p, hsa-miR-6513-5p, hsa-miR-6773-3p, hsa-miR-3191-3p, hsa-miR-3202
